Compound: PD230371
Species: Homo sapiens
Database: Probes & Drugs

Targets (9):
- MAPT (microtubule associated protein tau): biochemical pActivity 4.45
- SMN1 (survival of motor neuron 1, telomeric): biochemical pActivity 5.6
- ALOX15 (arachidonate 15-lipoxygenase): biochemical pActivity 4.6
- MAPK1 (mitogen-activated protein kinase 1): biochemical pActivity 5.0
- ALDH1A1 (aldehyde dehydrogenase 1 family member A1): biochemical pActivity 5.7
- HPGD (15-hydroxyprostaglandin dehydrogenase): biochemical pActivity 5.05
- FFP: biochemical pActivity 4.85
- HSD17B10 (hydroxysteroid 17-beta dehydrogenase 10): biochemical pActivity 5.5
- FTL (ferritin light chain): biochemical pActivity 4.45
